Organism: Rattus norvegicus
Source: Rat Genome Database disease ontology annotations
Evidence codes: ISO sequence orthology

Genes annotated directly (1):
- Myh7 (myosin heavy chain 7): ISO from ClinVar PMID:11196015

Disease: Paroxysmal Tachycardia
Abnormally rapid heartbeats with sudden onset and cessation.
Identifier: DOID:9004669
Synonyms: Paroxysmal Reciprocal Tachycardia; paroxysmal reciprocal tachycardias; paroxysmal tachycardias
Parent terms: is a Tachycardia
